Organism: Homo sapiens
Source: GenCC gene-disease validity submissions

Genes (1):
- NDUFAF5 (NADH:ubiquinone oxidoreductase complex assembly factor 5): strong (autosomal recessive, Ambry Genetics); strong (autosomal recessive, Labcorp Genetics (formerly Invitae)) PMID:18940309 PMID:19542079; definitive (autosomal recessive, Natera)

Disease: mitochondrial complex I deficiency, nuclear type 16
Identifier: MONDO:0032621
